Organism: Gallus gallus
Source: miEAA, GO Annotations indirect mature

microRNAs (2):
gga-miR-124a-3p, gga-miR-221-3p

microRNA set: integrin binding (GO:0005178)
